# Monocyte, Oviduct

Organism: Homo sapiens
Source: CellMarker 2.0
Tissue: Oviduct
Condition: normal

Marker genes (1):
- LYZ (lysozyme): experiment (PMID 33852846)

Cell Ontology: CL:0000576
Papers: Single-cell transcriptomics identifies gene expression networks driving differentiation and tumorigenesis in the human fallopian tube. Cell reports 2021 (PMID 33852846)
